Disease: Parkinsonism
Species: Homo sapiens
Database: Alliance of Genome Resources disease annotations
Description: A movement disorder that is characterized by disturbances of balance, gait and posture.
Identifier: DOID:0080855
Synonyms: autosomal dominant juvenile Parkinson disease; autosomal dominant juvenile parkinsonism; Autosomal Recessive Juvenile Parkinson Disease; Autosomal Recesssive Juvenile Parkinsonism; Chromosome 6 Linked Autosomal Recessive Parkinsonism; EPDF
Parent terms: is a movement disease; is a basal ganglia disease
Child terms with annotated genes: Perry syndrome (2); X-linked female-restricted neurodegenerative disorder with Parkinsonism and cognitive impairment (1); X-linked parkinsonism-spasticity syndrome (1); Lewy body dementia (22); secondary Parkinson disease (1); Parkinson's disease (329)
Further genes annotated only to more specific terms: 314
Evidence codes: IAGP association of genotype and phenotype; IDA direct assay; IEA electronic annotation; IEP expression pattern; IMP mutant phenotype

Associated genes (75):
- GDNF (glial cell derived neurotrophic factor): implicated, IDA PMID:16018990; IMP PMID:27286696; IMP PMID:29372975 | marker via orthology, IEA based on Gdnf (Rno)
- NDUFS3 (NADH:ubiquinone oxidoreductase core subunit S3): marker via orthology, IEA based on Ndufs3 (Rno)
- NTRK2 (neurotrophic receptor tyrosine kinase 2): implicated via orthology, IEA based on Ntrk2 (Rno)
- GSK3A (glycogen synthase kinase 3 alpha): marker via orthology, IEA based on Gsk3a (Rno)
- SLC6A3 (solute carrier family 6 member 3): marker via orthology, IEA based on Slc6a3 (Rno)
- ESR1 (estrogen receptor 1): implicated via orthology, IEA based on Esr1 (Rno)
- TH (tyrosine hydroxylase): marker via orthology, IEA based on Th (Rno) | implicated, IAGP PMID:7814018; IMP PMID:23831692
- RELA (RELA proto-oncogene, NF-kB subunit): implicated via orthology, IEA based on Rela (Rno)
- PINK1 (PTEN induced kinase 1): implicated via orthology, IEA based on Pink1 (Rno)
- NTRK1 (neurotrophic receptor tyrosine kinase 1): implicated via orthology, IEA based on Ntrk1 (Rno)
- SLC17A8 (solute carrier family 17 member 8): marker via orthology, IEA based on Slc17a8 (Rno)
- TNFRSF1B (TNF receptor superfamily member 1B): implicated, IDA PMID:21831964
- ABAT (4-aminobutyrate aminotransferase): marker via orthology, IEA based on Abat (Rno)
- CX3CL1 (C-X3-C motif chemokine ligand 1): marker via orthology, IEA based on Cx3cl1 (Rno)
- NGF (nerve growth factor): marker via orthology, IEA based on Ngf (Rno)
- ENO2 (enolase 2): marker via orthology, IEA based on Eno2 (Rno)
- CSF2 (colony stimulating factor 2): implicated via orthology, IEA based on Csf2 (Rno)
- DRD3 (dopamine receptor D3): implicated via orthology, IEA based on Drd3 (Rno)
- SLC6A4 (solute carrier family 6 member 4): marker via orthology, IEA based on Slc6a4 (Rno)
- UQCRC1 (ubiquinol-cytochrome c reductase core protein 1): implicated, IAGP
- GFRA2 (GDNF family receptor alpha 2): marker via orthology, IEA based on Gfra2 (Rno)
- IREB2 (iron responsive element binding protein 2): marker via orthology, IEA based on Ireb2 (Rno) | marker, IEP PMID:29595455
- BDNF (brain derived neurotrophic factor): implicated, IDA PMID:16018990
- CASP9 (caspase 9): marker via orthology, IEA based on Casp9 (Rno)
- SRC (SRC proto-oncogene, non-receptor tyrosine kinase): implicated via orthology, IEA based on Src (Rno)
- MMP3 (matrix metallopeptidase 3): marker via orthology, IEA based on Mmp3 (Rno)
- PTGS2 (prostaglandin-endoperoxide synthase 2): implicated via orthology, IEA based on Ptgs2 (Rno)
- HMOX1 (heme oxygenase 1): marker via orthology, IEA based on Hmox1 (Rno)
- VDAC1 (voltage dependent anion channel 1): marker, IEP PMID:24825319
- GBA1 (glucosylceramidase beta 1): implicated, IAGP PMID:20838799
- GJA1 (gap junction protein alpha 1): implicated via orthology, IEA based on Gja1 (Rno)
- MAPT (microtubule associated protein tau): implicated via orthology, IEA based on Mapt (Rno)
- FGF2 (fibroblast growth factor 2): implicated, IDA PMID:27228974
- GRM8 (glutamate metabotropic receptor 8): implicated via orthology, IEA based on Grm8 (Rno)
- GFRA1 (GDNF family receptor alpha 1): marker via orthology, IEA based on Gfra1 (Rno)
- SHH (sonic hedgehog signaling molecule): implicated via orthology, IEA based on Shh (Rno)
- HSPA1A (heat shock protein family A (Hsp70) member 1A): implicated, IMP PMID:15585408
- GSR (glutathione-disulfide reductase): marker via orthology, IEA based on Gsr (Rno)
- ABCC9 (ATP binding cassette subfamily C member 9): marker via orthology, IEA based on Abcc9 (Rno)
- NGFR (nerve growth factor receptor): marker via orthology, IEA based on Ngfr (Rno)
- RGS9 (regulator of G protein signaling 9): marker via orthology, IEA based on Rgs9 (Rno)
- MAPK8 (mitogen-activated protein kinase 8): implicated via orthology, IEA based on Mapk8 (Rno)
- COMT (catechol-O-methyltransferase): implicated via orthology, IEA based on Comt (Rno)
- KCNJ11 (potassium inwardly rectifying channel subfamily J member 11): marker via orthology, IEA based on Kcnj11 (Rno)
- BECN1 (beclin 1): marker via orthology, IEA based on Becn1 (Rno)
- PDE1B (phosphodiesterase 1B): marker via orthology, IEA based on Pde1b (Rno)
- BAD (BCL2 associated agonist of cell death): implicated via orthology, IEA based on Bad (Rno)
- GCH1 (GTP cyclohydrolase 1): implicated via orthology, IEA based on Gch1 (Rno) | implicated, IMP PMID:12451130; IMP PMID:15684695; IMP PMID:23831692
- CNR1 (cannabinoid receptor 1): implicated via orthology, IEA based on Cnr1 (Rno)
- EGFR (epidermal growth factor receptor): marker via orthology, IEA based on Egfr (Rno)
- NOS1 (nitric oxide synthase 1): marker via orthology, IEA based on Nos1 (Rno)
- DRD2 (dopamine receptor D2): implicated via orthology, IEA based on Drd2 (Rno)
- VIP (vasoactive intestinal peptide): implicated via orthology, IEA based on Vip (Rno)
- VHL (von Hippel-Lindau tumor suppressor): implicated via orthology, IEA based on Vhl (Rno)
- METTL3 (methyltransferase 3, N6-adenosine-methyltransferase complex catalytic subunit): implicated via orthology, IEA based on Mettl3 (Mmu)
- IL1B (interleukin 1 beta): implicated via orthology, IEA based on Il1b (Rno)
- ADCYAP1 (adenylate cyclase activating polypeptide 1): implicated via orthology, IEA based on Adcyap1 (Rno)
- PDYN (prodynorphin): marker via orthology, IEA based on Pdyn (Rno)
- MANF (mesencephalic astrocyte derived neurotrophic factor): implicated, IMP PMID:19641128
- SLC11A2 (solute carrier family 11 member 2): implicated via orthology, IEA based on Slc11a2 (Rno)
- FKBP1C (FKBP prolyl isomerase family member 1C): marker via orthology, IEA based on Fkbp1a (Rno)
- MT-CO1 (mitochondrially encoded cytochrome c oxidase I): marker via orthology, IEA based on Mt-co1 (Rno)
- NFKB2 (nuclear factor kappa B subunit 2): implicated via orthology, IEA based on Nfkb2 (Rno)
- UCN (urocortin): implicated via orthology, IEA based on Ucn (Rno)
- KCNJ8 (potassium inwardly rectifying channel subfamily J member 8): marker via orthology, IEA based on Kcnj8 (Rno)
- PARK7 (Parkinsonism associated deglycase): implicated, IMP PMID:16860563 | implicated via orthology, IEA based on Park7 (Rno)
- CASP3 (caspase 3): implicated via orthology, IEA based on Casp3 (Rno)
- RET (ret proto-oncogene): marker via orthology, IEA based on Ret (Rno)
- LYN (LYN proto-oncogene, Src family tyrosine kinase): marker via orthology, IEA based on Lyn (Rno)
- HSPA9 (heat shock protein family A (Hsp70) member 9): marker via orthology, IEA based on Hspa9 (Rno)
- LRRK2 (leucine rich repeat kinase 2): implicated, IMP PMID:20729864
- CX3CR1 (C-X3-C motif chemokine receptor 1): implicated via orthology, IEA based on Cx3cr1 (Rno)
- FKBP1A (FKBP prolyl isomerase 1A): marker via orthology, IEA based on Fkbp1a (Rno)
- NR4A2 (nuclear receptor subfamily 4 group A member 2): marker via orthology, IEA based on Nr4a2 (Rno)
- ABCC8 (ATP binding cassette subfamily C member 8): marker via orthology, IEA based on Abcc8 (Rno)
